Organism: Homo sapiens
Source: Enrichr library lncHUB lncRNA Co-Expression
Set type: genes whose expression correlates most with the named gene across public RNA-seq samples
Resource: https://amp.pharm.mssm.edu/lnchub/

Genes (100):
- CALD1 (caldesmon 1)
- PPP1R12B (protein phosphatase 1 regulatory subunit 12B)
- PGM5 (phosphoglucomutase 5)
- CACNA1H (calcium voltage-gated channel subunit alpha1 H)
- LPP (LIM domain containing preferred translocation partner in lipoma)
- IRAG1 (inositol 1,4,5-triphosphate receptor associated 1)
- PLN (phospholamban)
- FOXP2 (forkhead box P2)
- MYLK (myosin light chain kinase)
- INPP5A (inositol polyphosphate-5-phosphatase A)
- GPBAR1 (G protein-coupled bile acid receptor 1)
- PRKG1 (protein kinase cGMP-dependent 1)
- MSRB3 (methionine sulfoxide reductase B3)
- JPH2 (junctophilin 2)
- TPM1 (tropomyosin 1)
- KANK2 (KN motif and ankyrin repeat domains 2)
- CSRP1 (cysteine and glycine rich protein 1)
- CPED1 (cadherin like and PC-esterase domain containing 1)
- ANTXR2 (ANTXR cell adhesion molecule 2)
- DMPK (DM1 protein kinase)
- PCSK7 (proprotein convertase subtilisin/kexin type 7)
- CACNA1C (calcium voltage-gated channel subunit alpha1 C)
- P2RY14 (purinergic receptor P2Y14)
- AOC3 (amine oxidase copper containing 3)
- POPDC1 (popeye domain cAMP effector 1)
- CCDC69 (coiled-coil domain containing 69)
- FOXF2 (forkhead box F2)
- MYH11 (myosin heavy chain 11)
- PYGM (glycogen phosphorylase, muscle associated)
- SLMAP (sarcolemma associated protein)
- SLC2A4 (solute carrier family 2 member 4)
- C1QTNF7 (C1q and TNF related 7)
- CHRM2 (cholinergic receptor muscarinic 2)
- TGFB1I1 (transforming growth factor beta 1 induced transcript 1)
- DES (desmin)
- RAP1A (RAP1A, member of RAS oncogene family)
- PALLD (palladin, cytoskeletal associated protein)
- FILIP1 (filamin A interacting protein 1)
- ALDH1B1 (aldehyde dehydrogenase 1 family member B1)
- ADRB3 (adrenoceptor beta 3)
- GTF2A1L (general transcription factor IIA subunit 1 like)
- VCL (vinculin)
- EFCC1 (EF-hand and coiled-coil domain containing 1)
- SYNPO2 (synaptopodin 2)
- SMTN (smoothelin)
- EML1 (EMAP like 1)
- FLNA (filamin A)
- ITGB1BP2 (integrin subunit beta 1 binding protein 2)
- PTCH1 (patched 1)
- MRGPRF (MAS related GPR family member F)
- FILIP1L (filamin A interacting protein 1 like)
- HSPB6 (heat shock protein family B (small) member 6)
- MYL9 (myosin light chain 9)
- STON1-GTF2A1L (STON1-GTF2A1L readthrough)
- HHIP (hedgehog interacting protein)
- NDE1 (nudE neurodevelopment protein 1)
- GLI1 (GLI family zinc finger 1)
- METTL24 (methyltransferase like 24)
- TACR2 (tachykinin receptor 2)
- POPDC2 (popeye domain cAMP effector 2)
- KCNMA1 (potassium calcium-activated channel subfamily M alpha 1)
- RBPMS2 (RNA binding protein, mRNA processing factor 2)
- MAP3K20 (mitogen-activated protein kinase kinase kinase 20)
- SMOC2 (SPARC related modular calcium binding 2)
- ILK (integrin linked kinase)
- TSPAN2 (tetraspanin 2)
- CNN1 (calponin 1)
- GLP2R (glucagon like peptide 2 receptor)
- KCNMB1 (potassium calcium-activated channel subfamily M regulatory beta subunit 1)
- PPP1R12A (protein phosphatase 1 regulatory subunit 12A)
- PDLIM7 (PDZ and LIM domain 7)
- FBXL22 (F-box and leucine rich repeat protein 22)
- PARVA (parvin alpha)
- BAG2 (BAG cochaperone 2)
- SACK1D (scaffolding CK1 anchoring protein D)
- GPR20 (G protein-coupled receptor 20)
- TPM2 (tropomyosin 2)
- SRF (serum response factor)
- LIMS2 (LIM zinc finger domain containing 2)
- DSTN (destrin, actin depolymerizing factor)
- FLNC (filamin C)
- FERMT2 (FERM domain containing kindlin 2)
- WFDC1 (WAP four-disulfide core domain 1)
- PDLIM3 (PDZ and LIM domain 3)
- SORBS1 (sorbin and SH3 domain containing 1)
- FOXF1 (forkhead box F1)
- LMOD1 (leiomodin 1)
- SYNM (synemin)
- NEXN (nexilin F-actin binding protein)
- PPP1R14A (protein phosphatase 1 regulatory inhibitor subunit 14A)
- TNS1 (tensin 1)
- SGCA (sarcoglycan alpha)
- MYOCD (myocardin)
- STON1 (stonin 1)
- ACTG2 (actin gamma 2, smooth muscle)
- ASB2 (ankyrin repeat and SOCS box containing 2)
- SVIL (supervillin)
- TAGLN (transgelin)
- NKX2-3 (NK2 homeobox 3)
- BARX1 (BARX homeobox 1)

Set: LINC01081
